Pathway: IL5-mediated signaling events
Species: Mus musculus
Database: NCI-Nature Pathway Interaction Database, Enrichment Map gene sets
Note: members projected from human orthologs

Genes (14):
- Cish (cytokine inducible SH2-containing protein)
- Csf2rb2 (colony stimulating factor 2 receptor, beta 2, low-affinity (granulocyte-macrophage))
- Grb2 (growth factor receptor bound protein 2)
- Il5 (interleukin 5)
- Il5ra (interleukin 5 receptor, alpha)
- Jak2 (Janus kinase 2)
- Lyn (Lyn proto-oncogene, Src family tyrosine kinase)
- Pik3ca (phosphatidylinositol-4,5-bisphosphate 3-kinase catalytic subunit alpha)
- Pik3r1 (phosphoinositide-3-kinase regulatory subunit 1)
- Pim1 (Pim1, proto-oncogene, serine/threonine kinase)
- Ptpn11 (protein tyrosine phosphatase, non-receptor type 11)
- Sdcbp (syndecan binding protein)
- Stat5a (signal transducer and activator of transcription 5A)
- Stat5b (signal transducer and activator of transcription 5B)
